Disease: alkaptonuria
Species: Homo sapiens
Database: GenCC gene-disease validity submissions
Identifier: MONDO:0008753

Genes (1):
- HGD (homogentisate 1,2-dioxygenase): definitive (autosomal recessive, ClinGen) PMID:8188247 PMID:8782815; strong (autosomal recessive, Labcorp Genetics (formerly Invitae)) PMID:9154114 PMID:10094559; supportive (autosomal recessive, Orphanet) PMID:20301627; strong (autosomal recessive, PanelApp Australia) PMID:8782815 PMID:27604308; 1 more
